extracellular matrix constituent conferring elasticity
Mus musculus, Gene Ontology annotations

A component of the extracellular matrix that enables the matrix to recoil after transient stretching.

Identifier: GO:0030023
Parent terms: is a extracellular matrix structural constituent; is a structural molecule activity conferring elasticity
Aspect: molecular function
Evidence codes: IDA direct assay; IMP mutant phenotype; ISO sequence orthology; RCA reviewed computational analysis; TAS traceable author statement

Genes annotated directly (6):
- Efemp2 (epidermal growth factor-containing fibulin-like extracellular matrix protein 2): enables, RCA (occurs in lung) PMID:22159717
- Eln (elastin): enables, IDA (part of aortic valve) PMID:20576933; ISO; RCA (occurs in lung; occurs in colon) PMID:22159717; RCA (occurs in islet of Langerhans) PMID:28071719
- Emilin1 (elastin microfibril interfacer 1): enables, IMP PMID:14701737; RCA (occurs in lung; occurs in colon) PMID:22159717; RCA (occurs in islet of Langerhans) PMID:28071719
- Emilin2 (elastin microfibril interfacer 2): enables, RCA (occurs in lung; occurs in colon) PMID:22159717
- Fbln5 (fibulin 5): enables, RCA (occurs in lung; occurs in colon) PMID:22159717; RCA (occurs in islet of Langerhans) PMID:28071719
- Mfap5 (microfibrillar associated protein 5): enables, TAS PMID:10848613; RCA (occurs in lung; occurs in colon) PMID:22159717; RCA (occurs in islet of Langerhans) PMID:28071719
